# JIMT-1

Organism: Homo sapiens
Source: Harmonizome dataset Sanger Dependency Map Cancer Cell Line Proteomics
Set type: cell line
Association: gene-cell line associations by differential expression of genes across cell lines
Measurement: protein expression by mass spectrometry

Higher abundance (98):
HEATR1, SHTN1, RFT1, PLEKHA5, MNAT1, LDHA, TSFM, CLP1, LRRC59, HMOX2, MRPL57, CHLSN, RABEPK, MED1, HS1BP3, XPO6, ENPP4, PDE12, GIT2, MBOAT7, LOC105369582, KMT2D, DHRS13, RRP1, FBRS,
ASH2L, DDX54, ACP6, ZNF692, NCBP1, USP36, TACC1, TMCO1, DDX31, INTS3, RPP38, CDK4, ANK2, LRRC8E, MRPS16, BOLA1, AASS, DDX27, DUSP3, PKMYT1, ALG2, OTUD7B, DERL1, RETSAT, GEMIN4,
MUC3A, GSE1, SLMAP, CDK12, POLR3K, MPZL1, ITCH, TMOD1, USF1, CCSER2, KIFC1, PEX3, DEDD2, DNAJC5, ISCA1, ARPC5L, CBFA2T3, TMEM97, GCSH, NME7, EED, ACOT8, NELFB, SLC9D1, INTS2,
PRDX6, PTPN1, PROSER2, ARL6IP1, MIMS1, IRF2BP1, PNPLA4, REEP3, UTP15, NUP85, RAD18, EHD1, PTPMT1, PPOX, PIP4K2C, MED30, STAM2, PSMD3, NAT10, PHF2, PRMT3, RBMXL1, PKN2

Lower abundance (100):
ACADM ALG13 AP2A2 C5orf22 CDC27 CDKN2AIP CENPC CHMP4A COG1 COG2 COQ6 CPNE2 CST3 CSTF2T CXorf38 DIAPH3 DOCK2 EHD2 ENTPD1 EPS15 EXOC4 FAM193B FDPS GCC1 GFPT2
GGA2 GNAQ GNG8 HMGA2 HOXD3 IMPA2 KATNA1 KIFBP KRI1 LOC102724978 LOC105374084 LOC105375357 LOC440792 MCEE MCFD2 MLLT11 MLPH MROH6 MZT1 NDUFB2 NDUFB8 NEMF NMD3 NUCB2 NUP43
NUP62 OCIAD1 OXLD1 P2RX4 P3H4 PAXBP1 PDCD2 PDF PDRG1 PI4KA PMVK PNPT1 POGZ PPIG PPIL2 PRKCA PRPS2 PTPRJ PYM1 RAB5C RABGGTA RBKS RNF2 SCAF8 SCAMP3
SCCPDH SIRT2 SLAIN2 SLC12A2 SLC1A4 SNRNP27 SNX18 SNX27 SPTA1 SRA1 TACC3 TAF10 TBC1D15 TFB2M TGFBI TMEM120A TNPO2 TRIM4 TRMT61A TUBGCP2 VPS4B WBP2 XIRP1 YRDC ZNRF1

Link: https://cellmodelpassports.sanger.ac.uk/passports/SIDM01037
